Factor: YTHDC1 (YTH N6-methyladenosine RNA binding protein C1)
Species: Homo sapiens
Database: ChIP-Atlas target genes
Method: ChIP-seq peaks within 1 kb of the transcription start site, averaged over public experiments; at most 1,000 genes are listed

Genes ranked by mean peak score (247):
SLC35E2A, PFDN4, SLC35E2B, PRKCI, MTRNR2L8, MTRNR2L2, PRDX2, FAM53C, CDC25C, ANKRD13A, MYL12B, MYL12A, WRAP53, TP53, EIF3B, PDXDC1, PRR19, PAFAH1B3, FLCN, FOS, DBP, RHBDD3, EWSR1, ESR1, PTDSS1,
MTERF3, SRI, NPAS4, BCL6, OXR1, TAF15, CENPN, FUS, FRAT1, DNMT1, ZFAND3, PAXIP1, RNFT1, CNOT6, SPATA17, GPATCH2, NDUFB1, EED, CPSF2, RNF103-CHMP3, RMND5A, TCP11L2, INAVA, PMVK, SIRT4,
POLG, POR, TIGD5, SCRIB, EEF1D, LSG1, SS18, HHIPL1, CCDC85C, RPN2, MROH8, PKNOX1, TSPAN4, POLR2L, DGAT2, GNB2, CDIPT, UQCRC2, RPS29, ATG101, PPP1R13L, POLR1G, EEF1A1, PRDM10, PEX39,
YY1AP1, GSTA4, DAP3, FRAT2, STK35, GET3, CFAP221, UROS, NOL8, CENPP, BCCIP, TMEM260, BRAT1, GPR108, MRPL53, PTCD3, POLR1A, MIA2, MTCH1, SELENOW, TADA3, ESRRG, ARPC4-TTLL3, ARPC4, CDCA7L,
USP15, LSR, NR6A1, IQCH, AAGAB, NOCT, LRPPRC, UIMC1, RMND5B, NDST2, LARP4, ATG16L2, ASH1L, HDAC2, PTOV1, PPP5D1P, CALM3, DISP3, OGA, RAVER1, MBLAC1, CEP63, ANAPC13, ZNF219, PRMT1,
BZW2, ANKMY2, SRPK2, SMC3, SYVN1, ZNF335, MAT2A, MRPS11, MRPL46, CUL2, PYGO2, LOC101928120, CSTB, PIK3R3, LANCL2, HAP1, SASH1, FAM43A, RBBP6, FKBP3, CFAP77, PNN, PIF1, MGRN1, UTP18,
UFD1, MBTD1, CDC45, WASF2, UFSP2, IFT52, CHMP3, ATF7-NPFF, ATF7, TRAPPC3, MAST4, MAP7D1, COMMD6, SS18L1, PSMA7, MTMR14, PSIP1, UCHL3, MYO9B, HAUS8, UBE2B, PPM1L, CDKL3, PRKDC, MCM4,
DOHH, WASF1, MOCS3, MLST8, HEXIM1, DPM1, CDC40, MBNL1, CDON, AKIRIN1, ATP8A1, AFF1, TBC1D17, AKT1S1, FBXO33, RPL19, GSTO2, RNASEK, TARDBP, SREK1IP1, CWC27, ANKRD12, LIN54, PRCP, DDIAS,
PRPF40A, ARL6IP6, FANCI, CENPE, TMEM179B, CCT5, ATPSCKMT, SETD5, DNASE2, SYN1, LYRM1, DCUN1D3, CFAP418, PPIB, SRXN1, RALY, UQCRH, LRRC41, KCNAB2, CD164, BCAS3, C21orf91, ABHD16A, RITA1, DDX54,
RBM4B, PRR3, GNL1, NRAS, ULK4, GIPC1, DVL2, SCAMP3, PSMD6, TFF1, PDIK1L, FBXL14, PIP4K2B, LRRC61, ACTR3C, ZNHIT2, SLC38A12, NAT9, DAP, ZNF446, LEO1, SPEF1
